# Tec family tyrosine kinases

Organism: Homo sapiens
Source: HGNC gene groups

References: PMID:11340625.

Members (5):
- TEC (tec protein tyrosine kinase)
- TXK (TXK tyrosine kinase)
- BMX (BMX non-receptor tyrosine kinase)
- ITK (IL2 inducible T cell kinase)
- BTK (Bruton tyrosine kinase)

Identifier: HGNC group 1457
Parent terms: subgroup of Non-receptor tyrosine kinases
